MUSCARINIC TOXIN 7
Homo sapiens, DGIdb

Targets (5):
- CHRM5 (cholinergic receptor muscarinic 5): inhibitor; GuideToPharmacology
- CHRM2 (cholinergic receptor muscarinic 2): inhibitor; GuideToPharmacology
- CHRM4 (cholinergic receptor muscarinic 4): inhibitor; GuideToPharmacology
- CHRM3 (cholinergic receptor muscarinic 3): inhibitor; GuideToPharmacology
- CHRM1 (cholinergic receptor muscarinic 1): modulator; GuideToPharmacology
